Disease: congenital disorder of glycosylation Im
Species: Danio rerio
Database: Alliance of Genome Resources disease annotations
Description: A congenital disorder of glycosylation I that is characterized by muscular hypotonia and ichthyosis and has material basis in homozygous mutation in the DOLK gene, which encodes the enzyme responsible for the final step of the de novo biosynthesis of dolichol phosphate, on chromosome 9q34.
Identifier: DOID:0080565
Synonyms: CDG1m; CDG Im; CDGIm; congenital disorder of glycosylation 1m; Congenital Disorder of Glycosylation Type 1M; congenital disorder of glycosylation, type Im
Parent terms: is a congenital disorder of glycosylation type I; is a autosomal recessive disease
Evidence codes: IEA electronic annotation

Associated genes (1):
- dolk (dolichol kinase): implicated via orthology, IEA based on DOLK (Hsa)
